tRNA export from nucleus
Homo sapiens, Gene Ontology annotations

The directed movement of tRNA from the nucleus to the cytoplasm.

Identifier: GO:0006409
Synonyms: tRNA export from cell nucleus; tRNA export out of nucleus; tRNA transport from nucleus to cytoplasm; tRNA-nucleus export
Parent terms: is a RNA export from nucleus; is a tRNA transport
Child terms with annotated genes: tRNA re-export from nucleus (1)
Aspect: biological process
Evidence codes: IDA direct assay; IEA electronic annotation; IMP mutant phenotype

Genes annotated directly (2):
- SSB (small RNA binding exonuclease protection factor La): involved in, IMP PMID:17308035
- XPOT (exportin for tRNA): involved in, IDA PMID:9660920; IEA
